# neurodevelopmental disorder with seizures and impaired intellectual and language development

Organism: Rattus norvegicus
Source: Rat Genome Database disease ontology annotations
Evidence codes: ISO sequence orthology

An autosomal recessive intellectual developmental disorder that is characterized by intellectual disability, developmental delay, seizures, hypotonia, microcephaly, and dysmorphic features and that has material basis in homozygous or compound heterozygous mutation in the JKAMP gene on chromosome 14q23.

Genes annotated directly (1):
- Jkamp (JNK1/MAPK8-associated membrane protein): ISO from OMIM

Identifier: DOID:0051071
Parent terms: is a autosomal recessive intellectual developmental disorder
